Bart-Pumphrey syndrome
Homo sapiens, Alliance of Genome Resources disease annotations

A syndrome that is characterized by leukonychia, wart-like skin growths, palmoplantar keratoderma and hearing loss, has material basis in heterozygous mutation in the GJB2 gene on chromosome 13q12.

Identifier: DOID:0050658
Synonyms: BAPS; knuckle pads, leukonychia, and sensorineural deafness; knuckle pads, leukonychia, deafness, and keratosis palmoplantaris
Parent terms: is a autosomal dominant disease; is a sensorineural hearing loss; is a syndrome; is a palmoplantar keratosis; is a Multiple Abnormalities
Evidence codes: IAGP association of genotype and phenotype

Associated genes (1):
- GJB2 (gap junction protein beta 2): implicated, IAGP PMID:15482471; IAGP
